RP11-101E7.2
Homo sapiens, miEAA, NPInter mature

microRNAs (6):
- hsa-miR-340-5p
- hsa-miR-362-5p
- hsa-miR-3167
- hsa-miR-500b-5p
- hsa-miR-1298-5p
- hsa-miR-876-5p
